GO term: minus-end kinesin complex
Species: Schizosaccharomyces pombe
Database: Gene Ontology annotations
Description: Any complex that includes a dimer of molecules from the kinesin superfamily and any associated proteins, and moves towards the minus end of a microtubule.
Identifier: GO:0005872
Parent terms: is a kinesin complex
Aspect: cellular component
Evidence codes: IDA direct assay

Genes annotated directly (1):
- klp2 (kinesin-14 family minus-end directed microtubule motor Klp2): part of, IDA PMID:19430466
